histone pre-mRNA 3'end processing complex (GO:0071204)
Mus musculus, miEAA, GO Annotations indirect mature

microRNAs (21):
mmu-let-7b-5p, mmu-miR-1198-3p, mmu-miR-124-3p, mmu-miR-129-5p, mmu-miR-149-5p, mmu-miR-181a-5p, mmu-miR-1895, mmu-miR-1896, mmu-miR-3064-5p, mmu-miR-3071-5p, mmu-miR-3085-3p, mmu-miR-3087-3p, mmu-miR-324-3p, mmu-miR-3470a, mmu-miR-3470b, mmu-miR-465a-5p, mmu-miR-465b-5p, mmu-miR-465c-5p, mmu-miR-505-5p, mmu-miR-5125, mmu-miR-692
